Disease: chorioamnionitis
Species: Xenopus laevis
Database: Alliance of Genome Resources disease annotations
Description: A placenta disease that is an inflammation of the fetal membranes (amnion and chorion) due to a bacterial infection.
Identifier: DOID:0050697
Synonyms: amnionitides; amnionitis; chorioamnionitides
Parent terms: is a placenta disease; is a Fetal Diseases; is a Fetal Membranes, Premature Rupture
Evidence codes: IEA electronic annotation

Associated genes (13):
- fas.S (Fas cell surface death receptor S homeolog): marker via orthology, IEA based on FAS (Hsa)
- il6.L (interleukin 6 L homeolog): marker via orthology, IEA based on IL6 (Hsa)
- il6.S (interleukin 6 S homeolog): marker via orthology, IEA based on IL6 (Hsa)
- lta.L (lymphotoxin alpha L homeolog): implicated via orthology, IEA based on LTA (Hsa)
- lta.S (lymphotoxin alpha S homeolog): implicated via orthology, IEA based on LTA (Hsa)
- mbl2.L (mannose binding lectin 2 L homeolog): implicated via orthology, IEA based on MBL2 (Hsa)
- mmp9.2.L (matrix metallopeptidase 9 gene 2 L homeolog): marker via orthology, IEA based on MMP9 (Hsa)
- mmp9.2.S (matrix metallopeptidase 9 gene 2 S homeolog): marker via orthology, IEA based on MMP9 (Hsa)
- mmp9.S (matrix metallopeptidase 9 gene 1 S homeolog): marker via orthology, IEA based on MMP9 (Hsa)
- tgfb1.L (transforming growth factor beta 1 L homeolog): marker via orthology, IEA based on TGFB1 (Hsa)
- tgfb1.S (transforming growth factor beta 1 S homeolog): marker via orthology, IEA based on TGFB1 (Hsa)
- tnf.L (tumor necrosis factor L homeolog): implicated via orthology, IEA based on TNF (Hsa)
- tnf.S (tumor necrosis factor S homeolog): implicated via orthology, IEA based on TNF (Hsa)
